Organism: Homo sapiens
Source: Harmonizome dataset GeneRIF Biological Term Annotations
Set type: biological term
Association: gene-biological term associations from literature-supported statements describing functions of genes
Measurement: association by literature curation

Genes (13):
AK7, BIN1, BRCA2, CHEK1, DNAAF5, DNAH11, DNAH5, DNAI1, DRC2, NOS2, ODAD1, PROC, RSPH4A

Gene list: pcd
A process which begins when a cell receives an internal or external signal and activates a series of biochemical events (signaling pathway). The process ends with the death of the cell. (Gene Ontology, GO_0012501)
